Structure: whole organism (part 1 of 26)
Species: Danio rerio
Database: Alliance of Genome Resources curated wild-type expression
Description: Anatomical structure that is an individual member of Danio rerio.
Identifier: ZFA:0001094
Synonyms: multi-cellular organism
Parent terms: is a anatomical structure
Child terms with annotated genes: male organism (1486); female organism (1711); compound organ (8916); embryonic structure (3546); organism subdivision (6641); anatomical system (9646); portion of organism substance (351); cell (3033)
Aspect: zebrafish anatomy
Further genes annotated only to more specific terms: 4514

Genes expressed here (8292):
- dkk1b: (Hatching:Long-pec, northern) PMID:11044603; (Gastrula:75%-epiboly, northern) PMID:11044603; 31 more
- ptpro: (Larval:Day 6, RT-PCR) PMID:23361036; (Pharyngula:Prim-15, RT-PCR) PMID:23361036; 9 more
- metap2b: (Gastrula:Bud, RT-PCR) PMID:21937698; (Segmentation:5-9 somites, RT-PCR) PMID:21937698; 6 more
- rpl18: (Pharyngula:Prim-25, RNA in situ) PMID:32075953; (Pharyngula:Prim-5, RNA in situ) PMID:32075953; 3 more
- pibf1: (Blastula:Sphere, RNA in situ); (Cleavage:32-cell, RNA in situ); 32 more
- tp73 (tumor protein p73): (Gastrula:50%-epiboly, RT-PCR) PMID:15541366; (Gastrula:50%-epiboly, RT-PCR) PMID:12859970; 73 more
- nrg3b: (Larval:Protruding-mouth, RT-PCR) PMID:41822750; (Pharyngula:Prim-5, RT-PCR) PMID:41822750; 2 more
- dynlt5: (Segmentation:5-9 somites, RNA in situ); (Segmentation:10-13 somites, RNA in situ); 32 more
- gpc5c: (Pharyngula:Prim-5, RT-PCR) PMID:24244720; (Pharyngula:Prim-5, RT-PCR) PMID:33638212
- tcf3b: (Hatching:Long-pec, RT-PCR) PMID:28654864; (Pharyngula:Prim-5, RT-PCR) PMID:26755607
- porcnl: (Cleavage:8-cell, RNA in situ) PMID:22357957; (Gastrula:Bud, RNA in situ) PMID:22357957; 1 more
- ccn1: (Blastula:Sphere, RT-PCR) PMID:38444829; (Gastrula:75%-epiboly, RT-PCR) PMID:38444829; 1 more
- ppp1r1b: (Blastula:High, RT-PCR) PMID:27540357; (Segmentation:20-25 somites, RT-PCR) PMID:27540357; 35 more
- pex14: (Pharyngula:Prim-15, RNA in situ); (Gastrula:90%-epiboly, RNA in situ); 34 more
- nup214: (Pharyngula:Prim-25, RT-PCR) PMID:31186352; (Zygote:1-cell, RT-PCR) PMID:31186352; 8 more
- sec24c: (Cleavage:8-cell, RNA in situ) PMID:20442775; (Gastrula:Shield, RNA in situ) PMID:20442775
- gys1: (Larval:Day 4, RT-PCR) PMID:25609020
- fstl1a: (Hatching:Long-pec, RT-PCR) PMID:39644214
- comp: (Larval:Day 5, western) PMID:36452329; (Juvenile:Days 45-89, western) PMID:36452329
- cxcl20: (Segmentation:14-19 somites, RT-PCR) PMID:24973754; (Segmentation:14-19 somites, RT-PCR) PMID:18482437; 22 more
- npepl1: (Gastrula:Bud, RNA in situ); (Segmentation:26+ somites, RNA in situ); 32 more
- tnfrsf1b (tumor necrosis factor receptor superfamily, member 1B): (Pharyngula:Prim-25, RT-PCR) PMID:22956347; (Gastrula:75%-epiboly, RT-PCR) PMID:22956347; 41 more
- tfe3a: (Larval:Protruding-mouth, RT-PCR) PMID:36843607; (Larval:Protruding-mouth, RT-PCR) PMID:21932325; 2 more
- cpn1: (Adult, RT-PCR) PMID:16631158; (Larval:Protruding-mouth, RT-PCR) PMID:16631158
- crlf1b: (Larval:Protruding-mouth, RT-PCR) PMID:17640376; (Pharyngula:Prim-5, RT-PCR) PMID:17640376
- ppm1aa: (Blastula:High, RNA in situ); (Cleavage:32-cell, RNA in situ); 32 more
- ankef1b: (Segmentation:14-19 somites, RNA in situ); (Gastrula:Germ-ring, RT-PCR) PMID:31520739; 73 more
- bmerb1: (Pharyngula:Prim-5, RT-PCR) PMID:32421859; (Larval:Protruding-mouth, RT-PCR) PMID:32421859; 3 more
- zbtb11: (Segmentation:1-4 somites, RNA in situ) PMID:28382966; (Segmentation:14-19 somites, RNA in situ) PMID:28382966; 1 more
- sb:eu322: (Gastrula:90%-epiboly, RNA in situ); (Cleavage:64-cell, RNA in situ); 32 more
- znf711: (Gastrula:90%-epiboly, RNA in situ); (Gastrula:Bud, RNA in situ); 48 more
- cdipt: (Larval:Days 7-13, western) PMID:21722635; (Larval:Day 6, RT-PCR) PMID:32804943; 51 more
- slc17a8: (Larval:Day 5, RT-PCR) PMID:33979209; (Larval:Day 4, RT-PCR) PMID:33979209; 2 more
- dclk2a: (Pharyngula:High-pec, western) PMID:17498644; (Hatching:Long-pec, western) PMID:17498644; 5 more
- ppp2r1ba: (Segmentation:14-19 somites, RNA in situ); (Cleavage:8-cell, RNA in situ); 11 more
- u2af2b: (Cleavage:4-cell, RNA in situ); (Pharyngula:High-pec, RNA in situ); 33 more
- acaa1: (Segmentation:26+ somites, RNA in situ); (Gastrula:50%-epiboly, RNA in situ); 15 more
- and1: (Larval:Protruding-mouth, western) PMID:20574421; (Adult, RT-PCR) PMID:33061816
- furinb: (Pharyngula:Prim-5, RT-PCR) PMID:24178295; (Larval:Day 6, RT-PCR) PMID:24178295; 9 more
- dre-mir-19a: (Blastula:Sphere, RT-PCR) PMID:27805004; (Hatching:Pec-fin, RT-PCR) PMID:27805004; 34 more
- epcam: (Juvenile:Days 30-44, RT-PCR) PMID:16552761; (Blastula:1k-cell, RT-PCR) PMID:16552761; 46 more
- gapdhs: (Gastrula:Shield, RT-PCR) PMID:17492136; (Gastrula:Shield, RT-PCR) PMID:21281742; 41 more
- atp1a2a: (Pharyngula:Prim-25, RT-PCR) PMID:23097043; (Segmentation:1-4 somites, RT-PCR) PMID:23097043; 33 more
- mef2cb: (Larval:Days 14-20, RT-PCR) PMID:25869932; (Hatching:Long-pec, RT-PCR) PMID:24143132; 41 more
- f2rl1.1: (Blastula:Sphere, RNA in situ) PMID:21181945; (Segmentation:1-4 somites, RNA in situ) PMID:21181945; 5 more
- tmie: (Larval:Protruding-mouth, RT-PCR) PMID:19934034; (Larval:Day 5, RT-PCR) PMID:19934034; 12 more
- cpb1: (Larval:Protruding-mouth, RT-PCR) PMID:33725575
- dre-mir-9-1: (Blastula:Dome, expression assay) PMID:26673698; (Gastrula:Germ-ring, expression assay) PMID:26673698; 16 more
- ctsbb: (Larval:Days 7-13, RT-PCR) PMID:28758957; (Larval:Days 7-13, RT-PCR) PMID:34301599; 2 more
- trpv1: (Segmentation:10-13 somites, RT-PCR) PMID:27623930; (Cleavage:8-cell, RT-PCR) PMID:23943873; 30 more
- tbata: (Pharyngula:Prim-5, RT-PCR) PMID:28274275; (Hatching:Long-pec, RT-PCR) PMID:28274275; 3 more
- mbl2: (Gastrula:50%-epiboly, RT-PCR) PMID:18657447; (Segmentation:20-25 somites, RT-PCR) PMID:18657447; 33 more
- crlf1a: (Pharyngula:Prim-5, RT-PCR) PMID:17640376; (Larval:Protruding-mouth, RT-PCR) PMID:17640376
- kcnq2a: (Hatching:Long-pec, RT-PCR) PMID:21692188; (Larval:Days 7-13, RT-PCR) PMID:21692188; 5 more
- sae1: (Larval:Day 4, RNA in situ) PMID:23132242; (Hatching:Long-pec, RNA in situ) PMID:23132242; 6 more
- pwp2h: (Blastula:Sphere, RNA in situ) PMID:23408911; (Segmentation:14-19 somites, RNA in situ) PMID:21954116; 3 more
- ywhabb: (Juvenile:Days 45-89, RT-PCR) PMID:29653226; (Gastrula:Shield, RNA in situ) PMID:17127101; 1 more
- gas6: (Gastrula:Bud, RNA in situ); (Gastrula:90%-epiboly, RNA in situ); 4 more
- rab25b: (Blastula:Sphere, RNA in situ) PMID:33755014; (Gastrula:Shield, RT-PCR) PMID:33755014
- mctp2b: (Zygote:1-cell, RNA in situ) PMID:32001375; (Adult, RT-PCR) PMID:33061816
- arr3b: (Larval:Protruding-mouth, RT-PCR) PMID:24675095; (Larval:Day 5, RNA-seq) PMID:40649845
- grk5: (Segmentation:10-13 somites, western) PMID:19801552; (Segmentation:10-13 somites, RNA in situ) PMID:19801552
- hprt1l: (Hatching:Pec-fin, RT-PCR) PMID:31662245
- cdc73: (Pharyngula:Prim-5, western) PMID:21338598
- s1pr2: (Hatching:Pec-fin, RT-PCR) PMID:23229546; (Larval:Protruding-mouth, RT-PCR) PMID:23229546; 40 more
- junbb: (Pharyngula:Prim-5, RT-PCR) PMID:26208853; (Larval:Protruding-mouth, RNA-seq) PMID:33105605; 1 more
- nox1: (Pharyngula:Prim-25, RT-PCR) PMID:26662995; (Pharyngula:Prim-5, RT-PCR) PMID:26662995; 4 more
- zdhhc8b: (Blastula:256-cell, RT-PCR) PMID:27235108; (Blastula:128-cell, RT-PCR) PMID:27235108; 14 more
- myo1b: (Blastula:128-cell, RNA in situ); (Blastula:High, RNA in situ); 32 more
- smarcd1: (Pharyngula:Prim-15, RNA in situ); (Pharyngula:Prim-25, RNA in situ); 15 more
- mctp1a: (Zygote:1-cell, RNA in situ) PMID:32001375
- rpl15: (Segmentation:5-9 somites, RNA in situ); (Cleavage:16-cell, RNA in situ); 32 more
- wnk1b: (Pharyngula:Prim-25, RNA in situ); (Gastrula:Bud, RNA in situ) PMID:25171174; 12 more
- ss18l2 (ss18, like 2): (Gastrula:50%-epiboly, RNA in situ); (Cleavage:4-cell, RNA in situ); 32 more
- si:dkey-26i13.8: (Segmentation:26+ somites, RT-PCR) PMID:25139857
- shank2a: (Juvenile:Days 45-89, RT-PCR) PMID:36768529; (Larval:Protruding-mouth, RT-PCR) PMID:36768529; 5 more
- prmt6: (Blastula:1k-cell, RNA in situ) PMID:26487724; (Zygote:1-cell, RNA in situ) PMID:26487724; 8 more
- ryr3: (Cleavage:32-cell, RT-PCR) PMID:22168922; (Cleavage:8-cell, RT-PCR) PMID:22168922; 17 more
- ccdc28b: (Pharyngula:Prim-5, RNA in situ) PMID:23015189
- sox19b: (Blastula:128-cell, RNA in situ) PMID:21467072; (Segmentation:1-4 somites, RT-PCR) PMID:16408288; 43 more
- septin7b: (Blastula:Dome, RT-PCR) PMID:27235108; (Larval:Protruding-mouth, RT-PCR) PMID:36855298; 6 more
- m17: (Segmentation:5-9 somites, RT-PCR) PMID:18201692; (Segmentation:14-19 somites, RT-PCR) PMID:18201692; 14 more
- atp1b3b: (Cleavage:8-cell, RNA in situ); (Cleavage:4-cell, RNA in situ); 1 more
- polr3b: (Segmentation:5-9 somites, RT-PCR) PMID:18044988; (Pharyngula:Prim-5, RT-PCR) PMID:18044988; 23 more
- ces2a: (Larval:Day 4, RT-PCR) PMID:20430021
- srp68 (signal recognition particle 68): (Gastrula:Bud, RNA in situ); (Pharyngula:High-pec, RNA in situ); 32 more
- nrg2b: (Pharyngula:Prim-15, RT-PCR) PMID:18599505; (Pharyngula:High-pec, RT-PCR) PMID:18599505; 8 more
- hnrnpul1l: (Larval:Protruding-mouth, RT-PCR) PMID:35325113; (Pharyngula:Prim-5, RNA in situ) PMID:35325113
- pim2: (Larval:Protruding-mouth, RT-PCR) PMID:23300608; (Larval:Day 5, RT-PCR) PMID:23300608
- htr2aa (5-hydroxytryptamine receptor 2Aa): (Hatching:Long-pec, RT-PCR) PMID:27703173; (Segmentation:5-9 somites, RT-PCR) PMID:27703173; 38 more
- kcnh2b: (Segmentation:20-25 somites, RT-PCR) PMID:20438705; (Gastrula:Bud, RT-PCR) PMID:20438705; 6 more
- si:ch73-89b15.3: (Blastula:High, RT-PCR) PMID:33662568; (Gastrula:50%-epiboly, RT-PCR) PMID:33662568; 36 more
- faslg: (Juvenile:Days 30-44, RT-PCR) PMID:25071022; (Larval:Day 5, RT-PCR) PMID:25071022; 7 more
- isy1: (Blastula:30%-epiboly, RNA in situ); (Pharyngula:High-pec, RNA in situ); 32 more
- kalrna: (Blastula:Dome, RT-PCR) PMID:28442991; (Blastula:Sphere, RT-PCR) PMID:28442991; 46 more
- ppp2r3a: (Segmentation:26+ somites, RT-PCR) PMID:27845735; (Pharyngula:High-pec, RT-PCR) PMID:27845735; 15 more
- atp6v0a1a (ATPase H+ transporting V0 subunit a1a): (Larval:Protruding-mouth, western) PMID:18510934
- swap70b: (Hatching:Long-pec, RT-PCR) PMID:24177263; (Gastrula:75%-epiboly, RT-PCR) PMID:24177263; 35 more
- upf1: (Cleavage:8-cell, RNA in situ) PMID:19414594; (Gastrula:Shield, RNA in situ) PMID:19414594; 7 more
- esd: (Pharyngula:High-pec, RNA in situ); (Gastrula:Bud, RNA in situ); 15 more
- galnt17: (Pharyngula:Prim-5, RT-PCR) PMID:25026003; (Larval:Protruding-mouth, RT-PCR) PMID:25026003; 8 more
- trdmt1: (Blastula:Oblong, RT-PCR) PMID:17289917; (Gastrula:Bud, RT-PCR) PMID:17289917; 45 more
- ift52: (Larval:Protruding-mouth, western) PMID:19136023; (Zygote:1-cell, RT-PCR) PMID:34502236; 3 more
- heg1: (Gastrula:Germ-ring, RT-PCR) PMID:33198188; (Blastula:Sphere, RT-PCR) PMID:33198188; 9 more
- il16: (Larval:Day 5, RT-PCR) PMID:40540650
- si:ch211-127b16.6: (Larval:Day 5, RNA-seq) PMID:40217412
- sall1b: (Larval:Day 5, RT-PCR) PMID:12590351; (Larval:Protruding-mouth, RT-PCR) PMID:12590351; 1 more
- hip1ra: (Blastula:Oblong, RT-PCR) PMID:32574800; (Blastula:High, RT-PCR) PMID:32574800; 6 more
- fbxl14b: (Blastula:1k-cell, RNA in situ) PMID:19439512; (Gastrula:Shield, RNA in situ) PMID:19439512
- runx2a: (Gastrula:90%-epiboly, RNA in situ); (Hatching:Long-pec, RT-PCR) PMID:33272268; 48 more
- hmx3a: (Hatching:Long-pec, RT-PCR) PMID:33077489; (Pharyngula:Prim-5, RT-PCR) PMID:33077489; 1 more
- dnase1l1l: (Larval:Day 5, RT-PCR) PMID:25127661; (Larval:Protruding-mouth, RT-PCR) PMID:25127661; 3 more
- shha: (Larval:Days 14-20, RT-PCR) PMID:39388214; (Pharyngula:Prim-5, northern) PMID:21952238; 24 more
- tcf4: (Segmentation:14-19 somites, RT-PCR) PMID:21544580; (Hatching:Long-pec, RT-PCR) PMID:21544580; 1 more
- adipor1a: (Larval:Day 4, RT-PCR) PMID:18489000; (Larval:Days 7-13, RT-PCR) PMID:18489000; 11 more
- drd4a: (Adult, RT-PCR) PMID:26674873; (Larval:Protruding-mouth, RT-PCR) PMID:29377542; 1 more
- p3h3: (Pharyngula:Prim-15, RNA in situ); (Pharyngula:Prim-5, RNA in situ); 3 more
- myl2b: (Cleavage:64-cell, RNA in situ) PMID:29738878; (Gastrula:Bud, RNA in situ) PMID:29738878; 4 more
- tlr7: (Larval:Protruding-mouth, RT-PCR) PMID:16552074; (Larval:Days 21-29, RT-PCR) PMID:16552074; 20 more
- htra1b: (Juvenile:Days 30-44, RNA-seq) PMID:40649845
- tmem33: (Pharyngula:Prim-5, RT-PCR) PMID:30760708
- eif3c: (Pharyngula:Prim-15, RT-PCR) PMID:30174136; (Larval:Protruding-mouth, RT-PCR) PMID:21468032
- mir218a-1: (Hatching:Long-pec, RT-PCR) PMID:21385766
- sc:d217: (Cleavage:16-cell, RNA in situ); (Cleavage:64-cell, RNA in situ); 32 more
- ipo9: (Gastrula:Bud, RNA in situ); (Juvenile:Days 30-44, RNA-seq) PMID:40649845; 8 more
- maptb: (Hatching:Long-pec, RT-PCR) PMID:27878758
- cry2: (Segmentation:26+ somites, RT-PCR) PMID:27614751; (Gastrula:Bud, RT-PCR) PMID:27614751; 35 more
- zic3: (Pharyngula:Prim-15, RT-PCR) PMID:35222539; (Pharyngula:High-pec, RT-PCR) PMID:35222539; 22 more
- map2k5 (mitogen-activated protein kinase kinase 5): (Pharyngula:Prim-5, RNA in situ) PMID:28596290
- mmp13a.2: (Larval:Day 5, RT-PCR) PMID:38891786; (Larval:Day 6, RT-PCR) PMID:40784650
- tpm4b: (Blastula:Dome, RT-PCR) PMID:32574800; (Blastula:1k-cell, RT-PCR) PMID:32574800; 6 more
- znf219: (Larval:Day 4, RT-PCR) PMID:24155663; (Pharyngula:Prim-25, RT-PCR) PMID:24155663; 8 more
- slc5a11: (Blastula:Dome, RNA in situ); (Gastrula:Shield, RNA in situ); 32 more
- p2rx3a: (Larval:Protruding-mouth, RT-PCR) PMID:41393511
- git2a: (Pharyngula:Prim-5, RNA in situ) PMID:21034731; (Gastrula:75%-epiboly, RNA in situ) PMID:21034731; 3 more
- igf2bp1: (Pharyngula:Prim-25, RNA in situ) PMID:32240777; (Segmentation:26+ somites, RNA in situ) PMID:26325373; 11 more
- alcama: (Pharyngula:Prim-15, western) PMID:19107846; (Larval:Day 4, western) PMID:19107846; 9 more
- hdr: (Pharyngula:Prim-15, RNA in situ); (Gastrula:50%-epiboly, RT-PCR) PMID:16888647; 27 more
- pdk1: (Adult, RT-PCR) PMID:30126845; (Larval:Protruding-mouth, RT-PCR) PMID:42103230; 1 more
- si:dkey-31e10.1: (Blastula:Sphere, RNA in situ); (Gastrula:90%-epiboly, RNA in situ); 32 more
- sox11a: (Pharyngula:Prim-5, RNA in situ) PMID:33061816; (Blastula:1k-cell, RT-PCR) PMID:33061816; 22 more
- phax: (Blastula:Dome, RNA in situ); (Blastula:High, RNA in situ); 32 more
- polr1e: (Blastula:High, RNA in situ); (Segmentation:10-13 somites, RNA in situ); 32 more
- phpt1: (Pharyngula:Prim-15, RNA in situ); (Blastula:30%-epiboly, RNA in situ); 32 more
- psma6b: (Segmentation:14-19 somites, RNA in situ); (Cleavage:16-cell, RNA in situ); 32 more
- camkvb (CaM kinase like vesicle associated b): (Hatching:Long-pec, RT-PCR) PMID:16450396; (Pharyngula:High-pec, RT-PCR) PMID:16450396; 3 more
- stx19: (Segmentation:26+ somites, RT-PCR) PMID:25139857
- gtf2a2: (Cleavage:32-cell, RNA in situ); (Blastula:Dome, RNA in situ); 32 more
- dnaaf10: (Blastula:High, RNA in situ); (Cleavage:4-cell, RNA in situ); 32 more
- sult2st3: (Segmentation:5-9 somites, RT-PCR) PMID:17045951; (Cleavage:2-cell, RT-PCR) PMID:17045951; 23 more
- fmn2b: (Zygote:1-cell, RNA in situ) PMID:34193512; (Blastula:1k-cell, RNA in situ) PMID:34193512
- ptprea: (Pharyngula:Prim-5, RNA in situ) PMID:20188722; (Pharyngula:Prim-25, RNA in situ) PMID:20188722; 4 more
- nus1: (Segmentation:5-9 somites, RNA in situ) PMID:20813898
- asgrl1: (Blastula:30%-epiboly, RNA in situ) PMID:30120977; (Blastula:Sphere, RNA in situ) PMID:30120977; 4 more
- tars1: (Blastula:1k-cell, RNA in situ); (Pharyngula:High-pec, RNA in situ); 37 more
- eif2ak3: (Larval:Protruding-mouth, RT-PCR) PMID:22609279; (Larval:Protruding-mouth, RT-PCR) PMID:37887855; 12 more
- kcnmb3: (Pharyngula:Prim-5, RNA in situ) PMID:33728688; (Segmentation:5-9 somites, RNA in situ) PMID:33728688
- rxfp3.3b (relaxin family peptide receptor 3.3b): (Gastrula:75%-epiboly, RT-PCR) PMID:25384467; (Blastula:1k-cell, RT-PCR) PMID:25384467; 33 more
- rbm14b: (Gastrula:Bud, RT-PCR) PMID:31636951; (Zygote:1-cell, RT-PCR) PMID:31636951
- ugt1a4: (Adult, RT-PCR) PMID:24728488
- npr1a: (Pharyngula:Prim-15, RT-PCR) PMID:30018004; (Larval:Protruding-mouth, RT-PCR) PMID:30018004; 7 more
- mir10c (microRNA 10c): (Segmentation:10-13 somites, RT-PCR) PMID:18167555; (Gastrula:90%-epiboly, RT-PCR) PMID:18167555; 12 more
- ncln: (Larval:Day 5, RT-PCR) PMID:28274275; (Larval:Protruding-mouth, RT-PCR) PMID:28274275; 4 more
- fgfr2: (Larval:Day 6, RT-PCR) PMID:36994096; (Segmentation:26+ somites, RNA in situ) PMID:36841347; 10 more
- esr2a: (Gastrula:90%-epiboly, RNA in situ); (Gastrula:75%-epiboly, RNA in situ); 21 more
- pdgfaa: (Larval:Days 7-13, RT-PCR) PMID:21857967; (Gastrula:Bud, RT-PCR) PMID:26420840
- gpr68: (Pharyngula:Prim-25, RT-PCR) PMID:25576873; (Pharyngula:High-pec, RT-PCR) PMID:25576873; 6 more
- ap3m1: (Adult, RT-PCR) PMID:23639161
- mir26a-3: (Gastrula:75%-epiboly, northern) PMID:22215807; (Pharyngula:Prim-15, northern) PMID:22215807; 4 more
- mid1ip1a: (Blastula:Oblong, RT-PCR) PMID:26965374; (Gastrula:90%-epiboly, RNA in situ) PMID:19439512; 3 more
- gng10: (Segmentation:10-13 somites, RT-PCR) PMID:19786091; (Cleavage:4-cell, RT-PCR) PMID:19786091; 4 more
- sack1gb: (Blastula:Sphere, RT-PCR) PMID:39437839
- ndrg3a: (Pharyngula:Prim-5, RT-PCR) PMID:34665878; (Gastrula:Shield, RNA in situ) PMID:34665878
- matn1: (Larval:Protruding-mouth, RT-PCR) PMID:15588228; (Segmentation:14-19 somites, RNA in situ) PMID:24293366; 6 more
- pacsin3: (Hatching:Long-pec, RT-PCR) PMID:35616009; (Blastula:Sphere, RT-PCR) PMID:35616009; 7 more
- smc1al: (Segmentation:20-25 somites, RNA in situ); (Blastula:Oblong, RNA in situ); 32 more
- nrap: (Larval:Days 7-13, RT-PCR) PMID:36661122
- pold1: (Blastula:1k-cell, RNA in situ) PMID:16096653; (Blastula:Oblong, RNA in situ) PMID:16096653; 22 more
- gna13b (G protein subunit alpha 13b): (Gastrula:75%-epiboly, RNA in situ) PMID:15928205; (Segmentation:20-25 somites, RNA in situ) PMID:21113681; 3 more
- scocb: (Cleavage:4-cell, RNA in situ); (Blastula:High, RNA in situ); 32 more
- nc.terc: (Adult, northern) PMID:18039659
- yaf2: (Segmentation:1-4 somites, RNA in situ) PMID:16891308; (Gastrula:Bud, RNA in situ) PMID:16891308; 4 more
- ccs (copper chaperone for superoxide dismutase): (Segmentation:14-19 somites, RNA in situ); (Segmentation:5-9 somites, RNA in situ); 32 more
- nt5c3a: (Pharyngula:High-pec, RNA in situ); (Hatching:Long-pec, RNA in situ)
- lrwd1: (Segmentation:5-9 somites, RNA in situ); (Cleavage:4-cell, RNA in situ); 33 more
- adarb1b: (Zygote:1-cell, RNA-seq) PMID:36127363; (Blastula:128-cell, RNA-seq) PMID:36127363; 5 more
- ext1c: (Segmentation:5-9 somites, RNA in situ); (Pharyngula:Prim-15, RNA in situ); 33 more
- cdkn2c: (Larval:Day 5, RT-PCR) PMID:26963759; (Larval:Protruding-mouth, RT-PCR) PMID:26963759; 1 more
- itga2b: (Larval:Day 5, RT-PCR) PMID:20823231; (Larval:Day 5, RT-PCR) PMID:16099879; 11 more
- ak2: (Cleavage:8-cell, RT-PCR) PMID:26150473; (Larval:Days 7-13, RT-PCR) PMID:26150473; 10 more
- znf281b: (Blastula:Sphere, RNA in situ); (Zygote:1-cell, RNA in situ); 33 more
- paxip1: (Segmentation:10-13 somites, RNA in situ); (Gastrula:50%-epiboly, RNA in situ); 33 more
- mir15a-1: (Pharyngula:Prim-15, RNA in situ) PMID:19416898
- aamdc: (Cleavage:64-cell, RNA in situ); (Hatching:Long-pec, RNA in situ); 32 more
- zgc:112271: (Cleavage:64-cell, RNA in situ); (Pharyngula:Prim-15, RNA in situ); 32 more
- her4.1: (Pharyngula:Prim-15, RT-PCR) PMID:21262462; (Gastrula:Shield, RT-PCR) PMID:31301200; 4 more
- nid1a: (Hatching:Long-pec, RT-PCR) PMID:29169924; (Pharyngula:Prim-5, RT-PCR) PMID:29169924
- acadvl (acyl-CoA dehydrogenase very long chain): (Blastula:256-cell, RNA in situ); (Gastrula:50%-epiboly, RNA in situ); 32 more
- ush1c: (Larval:Day 6, RT-PCR) PMID:37575969
- tenm4: (Gastrula:Germ-ring, RNA in situ) PMID:10495292; (Gastrula:Shield, RNA in situ) PMID:10495292; 3 more
- eif4h: (Segmentation:10-13 somites, RNA in situ); (Cleavage:16-cell, RNA in situ); 32 more
- syvn1: (Larval:Day 4, RT-PCR) PMID:27851892; (Segmentation:26+ somites, RNA in situ); 7 more
- gsta3: (Segmentation:1-4 somites, mass spec) PMID:29361160; (Pharyngula:Prim-5, mass spec) PMID:29361160; 24 more
- hoxa11b: (Blastula:256-cell, RT-PCR) PMID:22137762
- spsb1: (Gastrula:Shield, RT-PCR) PMID:19184407; (Gastrula:50%-epiboly, RT-PCR) PMID:19184407; 10 more
- mir738: (Adult, expression assay) PMID:27671199
- pmaip1: (Gastrula:Bud, RT-PCR) PMID:16888646; (Blastula:Sphere, RT-PCR) PMID:16888646; 30 more
- egln2: (Larval:Protruding-mouth, RT-PCR) PMID:20952382
- nkd1: (Larval:Day 4, RT-PCR) PMID:32745624; (Blastula:Dome, RT-PCR) PMID:21490931; 1 more
- pex10: (Blastula:256-cell, RNA in situ); (Gastrula:50%-epiboly, RNA in situ); 32 more
- camsap3: (Gastrula:50%-epiboly, RT-PCR) PMID:34214072; (Zygote:1-cell, RT-PCR) PMID:34214072; 1 more
- hsph1: (Pharyngula:Prim-5, RNA-seq) PMID:39760245; (Segmentation:5-9 somites, RT-PCR) PMID:24380799
- pyroxd1: (Hatching:Long-pec, western) PMID:27745833
- zgc:100846: (Hatching:Long-pec, RT-PCR) PMID:41961863; (Segmentation:14-19 somites, RT-PCR) PMID:23720273; 1 more
- bach1a: (Larval:Day 5, RNA in situ) PMID:25982796; (Segmentation:5-9 somites, RNA in situ) PMID:26992035; 4 more
- sec13: (Hatching:Long-pec, northern) PMID:22609279; (Larval:Day 4, western) PMID:18713835; 20 more
- tslig1: (Pharyngula:High-pec, RNA in situ); (Pharyngula:Prim-15, RNA in situ); 2 more
- adgrg2a: (Gastrula:90%-epiboly, RT-PCR) PMID:25715737; (Pharyngula:Prim-5, RT-PCR) PMID:25715737; 23 more
- apoa1a: (Larval:Days 14-20, RT-PCR) PMID:29448196; (Pharyngula:Prim-5, RT-PCR) PMID:24112639; 8 more
- ccr11.3: (Segmentation:26+ somites, RT-PCR) PMID:19022503; (Blastula:256-cell, RT-PCR) PMID:19022503; 41 more
- ccnb1: (Gastrula:Shield, RT-PCR) PMID:16284195; (Cleavage:8-cell, RNA in situ); 23 more
- phb1: (Cleavage:16-cell, RNA in situ); (Pharyngula:Prim-25, RNA in situ); 34 more
- p4htmb: (Larval:Day 6, RT-PCR) PMID:20952382; (Larval:Days 7-13, RT-PCR) PMID:20952382; 9 more
- si:dkey-43b14.8: (Pharyngula:High-pec, RT-PCR) PMID:23368736; (Blastula:30%-epiboly, RT-PCR) PMID:23368736; 22 more
- pcbd1: (Adult, RT-PCR) PMID:16882884
- linc.sox4a: (Larval:Protruding-mouth, RT-PCR) PMID:31043511
- dennd3a: (Pharyngula:Prim-5, RT-PCR) PMID:28274275; (Hatching:Long-pec, RT-PCR) PMID:28274275; 4 more
- tpm3: (Pharyngula:Prim-5, RT-PCR) PMID:28867488
- nup58: (Blastula:30%-epiboly, RNA in situ); (Blastula:1k-cell, RNA in situ); 32 more
- olig1: (Hatching:Pec-fin, RT-PCR) PMID:19253391; (Hatching:Long-pec, RT-PCR) PMID:19253391; 2 more
- nom1: (Cleavage:4-cell, RNA in situ) PMID:24967912; (Hatching:Long-pec, RT-PCR) PMID:24967912; 8 more
- lgals9l1: (Pharyngula:Prim-25, RT-PCR) PMID:14693912; (Gastrula:50%-epiboly, RT-PCR) PMID:14693912; 42 more
- tanc2a: (Hatching:Long-pec, RT-PCR) PMID:36534563; (Pharyngula:Prim-5, RT-PCR) PMID:36534563
- mc3r: (Larval:Day 5, RT-PCR) PMID:26169937; (Pharyngula:High-pec, RT-PCR) PMID:22245570; 10 more
- get1: (Pharyngula:High-pec, RNA in situ); (Blastula:Dome, RNA in situ); 33 more
- ppifa: (Blastula:128-cell, RNA in situ); (Pharyngula:Prim-25, RNA in situ); 32 more
- endouc: (Larval:Protruding-mouth, RT-PCR) PMID:28610924; (Zygote:1-cell, RT-PCR) PMID:28610924; 8 more
- eno2: (Hatching:Pec-fin, northern) PMID:17897967; (Larval:Day 5, northern) PMID:17897967; 5 more
- znf646: (Gastrula:90%-epiboly, RNA in situ); (Pharyngula:Prim-25, RNA in situ); 32 more
- apoa1b: (Hatching:Long-pec, RT-PCR) PMID:38699158; (Larval:Days 7-13, RT-PCR) PMID:36948605; 1 more
- eef1b2: (Blastula:Dome, RT-PCR) PMID:17703193
- plk2a: (Cleavage:8-cell, RNA in situ); (Blastula:1k-cell, RNA in situ); 32 more
- nfkb2: (Larval:Day 5, RT-PCR) PMID:25759395; (Larval:Day 5, RT-PCR) PMID:33986646; 4 more
- calcr (calcitonin receptor): (Gastrula:Bud, RT-PCR) PMID:21542008; (Blastula:30%-epiboly, RT-PCR) PMID:21542008; 18 more
- epb41b: (Hatching:Long-pec, RT-PCR) PMID:20887560; (Pharyngula:Prim-25, RT-PCR) PMID:20887560; 7 more
- aldh1a3: (Pharyngula:Prim-15, RT-PCR) PMID:25966166; (Pharyngula:Prim-15, RT-PCR) PMID:18262854; 45 more
- xrcc3: (Gastrula:Bud, RNA in situ); (Blastula:1k-cell, RNA in situ); 34 more
- tmem144b: (Segmentation:20-25 somites, RNA in situ); (Gastrula:Shield, RNA in situ); 32 more
- slitrk3b: (Juvenile:Days 30-44, RT-PCR) PMID:24123428; (Larval:Days 7-13, RT-PCR) PMID:24123428; 10 more
- ddit4 (DNA damage inducible transcript 4): (Segmentation:14-19 somites, RT-PCR) PMID:23300740; (Blastula:Sphere, RNA in situ) PMID:23300740; 22 more
- itga3b: (Gastrula:Bud, RT-PCR) PMID:29615614
- cpt2: (Pharyngula:Prim-15, RNA in situ); (Cleavage:16-cell, RNA in situ); 38 more
- cers2a: (Pharyngula:Prim-5, RNA in situ); (Segmentation:20-25 somites, RNA in situ); 5 more
- tcap: (Gastrula:Shield, RT-PCR) PMID:35372370; (Gastrula:50%-epiboly, RT-PCR) PMID:35372370; 7 more
- atp6v1e1b: (Hatching:Long-pec, RT-PCR) PMID:23375000; (Larval:Day 5, RT-PCR) PMID:18836173; 6 more
- hint3: (Gastrula:50%-epiboly, RNA in situ); (Blastula:High, RNA in situ); 32 more
- aimp1a: (Larval:Protruding-mouth, RT-PCR) PMID:34172899; (Larval:Day 4, RT-PCR) PMID:34172899
- noctb: (Larval:Day 5, RT-PCR) PMID:29386877
- cers4a: (Gastrula:90%-epiboly, RNA in situ); (Cleavage:16-cell, RNA in situ); 34 more
- surf1: (Larval:Protruding-mouth, RT-PCR) PMID:17761683
- zgc:171566: (Gastrula:75%-epiboly, RNA in situ); (Cleavage:8-cell, RNA in situ); 32 more
- arl3b: (Larval:Protruding-mouth, RT-PCR) PMID:34155518; (Larval:Protruding-mouth, RNA-seq) PMID:34155518
- aurkaip1: (Blastula:256-cell, RNA in situ); (Gastrula:50%-epiboly, RNA in situ); 32 more
- fbln2: (Segmentation:5-9 somites, RNA in situ) PMID:38970771; (Segmentation:5-9 somites, RT-PCR) PMID:38970771; 9 more
- htt: (Pharyngula:Prim-25, RNA in situ) PMID:17567778; (Zygote:1-cell, RNA in situ) PMID:17567778; 5 more
- greb1 (growth regulating estrogen receptor binding 1): (Segmentation:5-9 somites, RT-PCR) PMID:28606834; (Segmentation:26+ somites, RT-PCR) PMID:28606834; 14 more
- znf32: (Cleavage:8-cell, RNA in situ) PMID:27626680; (Cleavage:8-cell, RT-PCR) PMID:27626680; 37 more
- cacnb4a (calcium voltage-gated channel auxiliary subunit beta 4a): (Gastrula:Bud, RT-PCR) PMID:18682574; (Segmentation:5-9 somites, RT-PCR) PMID:18682574; 32 more
- ahi1: (Larval:Protruding-mouth, RT-PCR) PMID:21959375; (Pharyngula:Prim-5, RT-PCR) PMID:21959375; 4 more
- tk2: (Hatching:Long-pec, RT-PCR) PMID:22465854; (Segmentation:5-9 somites, RT-PCR) PMID:22465854; 19 more
- gpr55a: (Larval:Protruding-mouth, RT-PCR) PMID:35168237; (Segmentation:5-9 somites, RT-PCR) PMID:35168237; 2 more
- tmem184a: (Hatching:Long-pec, western) PMID:36117693
- tspan4a: (Gastrula:Bud, RNA in situ) PMID:31371827; (Blastula:1k-cell, RNA in situ) PMID:31371827; 7 more
- ggh: (Blastula:1k-cell, RT-PCR) PMID:38324257; (Pharyngula:Prim-5, RT-PCR) PMID:38324257; 5 more
- mrps2 (mitochondrial ribosomal protein S2): (Pharyngula:Prim-5, RT-PCR) PMID:40360742
- pak1 (p21 protein (Cdc42/Rac)-activated kinase 1): (Segmentation:1-4 somites, RT-PCR) PMID:24823378; (Cleavage:64-cell, RT-PCR) PMID:24823378; 8 more
- ppp4r1: (Segmentation:5-9 somites, RNA in situ); (Cleavage:32-cell, RNA in situ); 32 more
- im:7153413: (Blastula:30%-epiboly, RNA in situ); (Segmentation:5-9 somites, RNA in situ); 32 more
- hspb9 (heat shock protein family B (small) member 9): (Pharyngula:High-pec, RT-PCR) PMID:17888590; (Pharyngula:Prim-25, RT-PCR) PMID:17888590; 10 more
- tfg (trafficking from ER to golgi regulator): (Hatching:Long-pec, RT-PCR) PMID:35986567; (Larval:Day 6, RT-PCR) PMID:35986567; 6 more
- c6.1: (Pharyngula:Prim-25, RT-PCR) PMID:18657447; (Larval:Days 14-20, RT-PCR) PMID:18657447; 37 more
- ahr1b: (Pharyngula:Prim-5, western) PMID:30321412
- fbxl3l: (Gastrula:90%-epiboly, RNA in situ); (Blastula:Oblong, RNA in situ); 32 more
- zfand3: (Pharyngula:Prim-5, RT-PCR) PMID:26963759; (Larval:Protruding-mouth, RT-PCR) PMID:26963759; 1 more
- mef2d: (Hatching:Long-pec, RT-PCR) PMID:16107252; (Hatching:Long-pec, RT-PCR) PMID:24143132
- lyve1b: (Pharyngula:Prim-5, RT-PCR) PMID:24699544; (Pharyngula:Prim-5, RT-PCR) PMID:31114004
- kifc3: (Hatching:Pec-fin, RNA in situ); (Blastula:Dome, RNA in situ); 32 more
- adamts17: (Segmentation:1-4 somites, RT-PCR) PMID:25879701; (Pharyngula:High-pec, RT-PCR) PMID:25879701; 18 more
- fam3a: (Blastula:Sphere, RNA in situ); (Gastrula:75%-epiboly, RNA in situ); 32 more
- actc1b (actin alpha cardiac muscle 1b): (Segmentation:26+ somites, RNA in situ); (Gastrula:50%-epiboly, RNA in situ); 35 more
- urp1: (Larval:Days 14-20, RT-PCR) PMID:36736605; (Pharyngula:Prim-25, RT-PCR) PMID:40344050; 12 more
- plp1a: (Segmentation:5-9 somites, RT-PCR) PMID:24989451; (Larval:Protruding-mouth, RT-PCR) PMID:28911205; 5 more
- otpa: (Hatching:Long-pec, RT-PCR) PMID:27754889; (Larval:Protruding-mouth, RT-PCR) PMID:21468032
- pcsk7: (Larval:Day 5, RT-PCR) PMID:24178295; (Hatching:Long-pec, RT-PCR) PMID:24178295; 9 more
- col5a2a (collagen, type V, alpha 2a): (Gastrula:90%-epiboly, expression assay) PMID:26256560; (Gastrula:50%-epiboly, expression assay) PMID:26256560; 32 more
- tfdp2: (Gastrula:75%-epiboly, RNA in situ); (Zygote:1-cell, RNA in situ); 32 more
- glud1b: (Gastrula:Shield, RT-PCR) PMID:27235108; (Blastula:Sphere, RT-PCR) PMID:27235108; 8 more
- sncga: (Larval:Protruding-mouth, RT-PCR) PMID:27064726; (Larval:Protruding-mouth, RT-PCR) PMID:19235732; 13 more
- snu13a: (Zygote:1-cell, RNA in situ); (Segmentation:20-25 somites, RNA in situ); 32 more
- suclg2: (Larval:Day 4, RT-PCR) PMID:37746814
- mir126a: (Gastrula:Bud, RT-PCR) PMID:21148433; (Pharyngula:Prim-25, RT-PCR) PMID:21148433; 25 more
- mhc1uia: (Cleavage:4-cell, RNA in situ); (Cleavage:32-cell, RNA in situ); 32 more
- foxe3: (Segmentation:14-19 somites, RT-PCR) PMID:16963235; (Gastrula:Germ-ring, RT-PCR) PMID:16963235; 33 more
- xbp1: (Larval:Day 5, western) PMID:33514607; (Pharyngula:Prim-5, northern) PMID:11685580; 30 more
- f2: (Hatching:Long-pec, RT-PCR) PMID:22521721; (Hatching:Long-pec, RT-PCR) PMID:24223173; 8 more
- sb:eu437: (Cleavage:2-cell, RNA in situ); (Gastrula:50%-epiboly, RNA in situ); 32 more
- ndufa2: (Segmentation:5-9 somites, RNA in situ); (Segmentation:10-13 somites, RNA in situ); 2 more
- cxcr3.2: (Hatching:Long-pec, RT-PCR) PMID:20424185; (Pharyngula:Prim-15, RNA-seq) PMID:32832870; 3 more
- ctnnb1: (Larval:Protruding-mouth, RT-PCR) PMID:41393511; (Larval:Protruding-mouth, RT-PCR) PMID:20961855; 41 more
- ago4: (Cleavage:32-cell, RT-PCR) PMID:21556854; (Segmentation:10-13 somites, RT-PCR) PMID:21556854; 36 more
- utp25: (Adult, western) PMID:23593122; (Larval:Day 4, western) PMID:23593122; 1 more
- etv7: (Larval:Day 4, RNA in situ) PMID:24357328; (Pharyngula:Prim-5, RNA in situ) PMID:24357328; 7 more
- zdhhc13: (Cleavage:16-cell, RT-PCR) PMID:27235108; (Blastula:High, RT-PCR) PMID:27235108; 28 more
